THP1 macrophages were treated with hepcidin for 4 h, dataset: c8ff6d515c2a791b3e8117dd278c3b8a
Homo sapiens, Enrichr library Enrichr Users Contributed Lists 2020

Set type: gene lists contributed by users
Resource: https://maayanlab.cloud/Enrichr

Genes (259):
ZSCAN2, MYO15A, NFIA, TFE3, JAG1, CNTN4, UBP1, RERG, APCDD1, MRPS31, SOX2, BTNL9, SEMA3A, ZNF722, STAG3, ZNF609, AQP12A, PRKACA, PVR, HIP1, TPMT, AQP2, LRRC7, EVI5, ATXN7L1,
MAP3K2, SEC14L4, GTF2IRD2B, EIF4A2, SMURF1, AP2B1, GPC6, GMDS, NKTR, CAPZA1, ATRX, MCTP2, MCPH1, PRRX1, PIP5K1B, ELAVL4, SOD2, MAPK1, TNKS2, SFTPD, HERC4, JAK2, CPT1A, UGT1A5, CYP7A1,
MAP4K5, EFHC2, HFE, ACVR1B, TFPI, HMGA2, AQP12B, RUFY2, SENP6, SPRED1, AVIL, RGS22, MRPS28, CR1, ZNF679, ANK2, SCN11A, SNTG1, ST6GAL2, MMP16, MBP, GNL1, ALB, SH2D3C, DRD5,
GPR21, SLC25A27, CEACAM21, ADAMTS8, CACNB2, RGS14, PPP4R2, RBMS3, CPEB3, ANTXR1, PCSK1, KLK7, CR1L, APP, UGT1A4, CNOT2, KLHL7, MYO7B, AGTR1, SLC39A14, TAF1L, ACRV1, DTX3, SNCAIP, RAB28,
GPC5, AMELY, RERE, NDFIP2, FBXO32, CNTN1, RUNX1, FBXO43, GNRHR, MYOM1, GAL3ST2, FBXO9, TAF1, BACH2, CDK3, ZNF506, KLHL9, TGFBR1, CYP3A43, ANKRD22, AMELX, SALL1, BCAS1, TLR6, CTSZ,
PTPRB, NCOA7, LILRA5, TTBK1, MAGI1, DDX42, FOXR2, MBTPS2, TRAC, NCAM1, TLL1, NUP153, LIN7A, SOCS3, SLC8A1, RFFL, SLC24A3, ZFR, FABP3, ZCCHC14, FKBP3, PLCE1, CEP290, SNX24, PDE5A,
ESCO2, GTF2IRD2, TAOK2, EPHA4, ZDHHC15, MALAT1, FRS2, PFKFB2, GRM6, LDB2, KCNJ1, SLC4A5, KCNJ14, PGS1, CKAP2, RPUSD1, CHN2, SLC30A8, ERBB3, WDR64, NME7, FRMD4B, VEPH1, CERKL, FBP1,
CYP19A1, CCNB2, DDX6, EPHA5, ATE1, CYP3A5, CYBB, GBF1, ACACA, ZNF735, HIC2, RPS2, CDC42EP1, XPA, CDC14A, NEGR1, HES5, FBXO44, CORT, CHD6, GHRL, ZNF486, SESN3, DNAH1, WNK1,
TPCN1, PDZRN4, HTR2B, BIVM, TLK1, ETNK1, ETFB, STK3, WWOX, CLCN5, PEX13, RGS16, YPEL2, PEG3, ADORA1, SMARCA1, SIRT5, PACRG, CCNL1, TNRC6A, MTMR6, HTR4, BLNK, UGT1A3, NRAP,
UBE2W, TRA, DHX32, PARP11, ENTPD1, DCN, DLG2, SLC7A8, OPA1, SAMD9L, TACR1, PPIL2, FBXL13, RPL21, MEG3, TPR, PKD1L1, TNP1, RHEB, OTUD4, CDH19, VPS13A, SUFU, TRIM9, ALPK2,
NAV3, CDC42BPA, ESCO1, CDH8, MPO, PELO, CCNC, ANGPT1, HIF3A
